NPAS3 (Homo sapiens): relations recorded in curated interaction databases

NPAS3 interacts with ABCC12 (BioGRID) [PMID 33961781]; ARNT (BioGRID) [PMID 33961781]; ARNT2 (IntAct/BioGRID) [PMID 24722188, 33961781]; CHRM5 (IntAct/BioGRID) [PMID 28298427]; DDX39A (BioGRID) [PMID 32393512]; HOXD13 (BioGRID) [PMID 33961781]; TP53 (IntAct/BioGRID) [PMID 25609649].